# Primary open angle glaucoma juvenile onset 1

Organism: Homo sapiens
Source: Enrichr library Rare Diseases AutoRIF Gene Lists
Set type: genes associated with a disease
Resource: https://amp.pharm.mssm.edu/geneshot/

Genes (42):
ABO, APOE, ATP1A2, ATP1B1, ATP2B4, BMP2, BTBD3, CDH1, CDKN1A, CDKN2A, CYP1B1, DLX5, GSTM1, GSTT1, KIT, LTBP2, MSC, MTHFR, MYOC, NFATC1, NOS3, NRG2, NTF4, OPA1, OPTN,
PITX2, PLCB1, PLCB4, PTGS2, PTK2, RUNX2, SFRP1, SPARC, TANK, TBK1, TGM1, TNF, TP53, WDR36, WNT3, WNT3A, XBP1
